Organism: Homo sapiens
Source: Probes & Drugs

Targets (5):
- CHRNA7 (cholinergic receptor nicotinic alpha 7 subunit): cellular pActivity 6.4
- CHRNA3 (cholinergic receptor nicotinic alpha 3 subunit): cellular pActivity 7.81
- CHRNA4 (cholinergic receptor nicotinic alpha 4 subunit): biochemical pActivity 9.51; cellular pActivity 9.94
- CHRNB4 (cholinergic receptor nicotinic beta 4 subunit): cellular pActivity 7.81
- CHRNB2 (cholinergic receptor nicotinic beta 2 subunit): biochemical pActivity 9.51; cellular pActivity 9.94

Compound: (-)-9-Bromocytisine
